ZNF75A (zinc finger protein 75A) (part 1 of 2)
Homo sapiens, GTRD 20.06

Method: at least one ChIP-seq meta-cluster of the factor in the promoter, -1000 to +100 bp from the transcription start site

Bound genes (3736):
DNLZ, CIAO2A, UQCR11, BACE1, SETX, MDM4, CGGBP1, DSCAM-AS1, ESRP2, ZNF181, GHITM, ARPC3, SNU13, PPP1R35, ENSG00000246560, MYL12-AS1, PGAP3, KIF3B, BAG6, RAB11B, ATAD3B, IKBKG, AAAS, RNASEH1, AL358933.1,
COX14, ENSG00000186301, TECPR2, DEDD, ERMARD, SLC25A32, TMEM30A-DT, DENND4B, ACBD3, CLHC1, ZNF605, ENSG00000233529, NDUFB11, ZNF547, TAF1L, CCDC57, ZNF232-AS1, AL691403.2, TOR1A, GUSBP1, USP34-DT, TRMT10A, ARHGDIA, ENSG00000276784, CCZ1P1,
ENSG00000267188, SNW1, RNA5SP21, RNVU1-3, CEP76, KATNB1, ZNF514, HECTD4, TTLL12, TMEM39A, NUP37, CCDC137, MYL6B, CSTF2T, HCG18, ZNF335, IFTAP, UBFD1, ZNF16, GTF3C5, ZCCHC17, ZNF805, RNF115, FOXRED1, DNAJC2,
MBTPS2, PIGG, SNORD101, TGS1, ANKRA2, LARP7, MIEF1, ZSCAN29, KRR1, OXA1L-DT, AKTIP, DNAAF5, NUP35, MRPL1, LOC105376944, CALU, COX7A2L, SLC7A7, OSBPL7, ENSG00000274605, MARS1, ADNP, EIF1B, EIF4A2, POLR1C,
SEC24C, ZNF655, MED31, AD000671.3, DUT, ELMOD2, WDCP, OSBPL11, ZNF239, TRABD-AS1, NUBP2, AFG2B, MYL12B, C12orf76, TSPAN31, ENSG00000255835, POLR2M, WDR3, FKBP2, RPE, TEPSIN, OXLD1, RALA, ENSG00000273257, AL161756.1,
GLUD1P2, ENSG00000140650, GTF2H2C, NCAPD2, SENP7, ENSG00000224358, A2M-AS1, ENSG00000251445, DPH2, ENSG00000111671, FBXO45, PPME1, PROSER2-AS1, BMS1, ZNF174, CDK11A, UBAC2-AS1, MYNN, TMEM216, LOC124904917, HSD11B1L, ENSG00000260778, ENSG00000269421, PMS2CL, RPL21,
ENSG00000206828, NACA, NR1H3, ZNF419, LRRC41, STK38L, WBP11, ADAT2, RACK1, RBM3, DCTN3, C19orf25, FBXW9, GOLGA3, AP1M2, EIF2B5, RNVU1-15, RARS1, PRMT6, PCID2, RN7SL832P, BPGM, YIPF4, ENSG00000263307, MAPK8IP3,
MAD2L1, THAP6, NKAIN4, RPL23, OGFOD1, ARL16, EIF3F, ZNHIT6, ISY1, PSME3IP1, CCP110, MDN1, ENSG00000283515, RARA, TERC, ASAH2B, PFDN2, SNX16, SLC15A4, ZFP3-DT, COX5B, PSMD14-DT, COQ4, LINC01524, AP3S2,
C19orf44, TUBGCP2, FLAD1, ANAPC11, FAM228B, LIPT1, ZNRD2, Z93930.3, FBXW8, ENSG00000260927, CATSPERD, PEX6, BRCA1, SMIM12, TOR3A, OTUD5, PLPBP, ENSG00000116957, ZCRB1, AL137856.1, ENSG00000262660, IFT74, ENSG00000261886, NOP10, ALG10,
MAGEB2, AC106028.2, CYB561A3, ZFHX3-AS1, ZNF416, PCBP1, NTHL1, KATNA1, CACTIN, LAMTOR3, PPIE, DNAAF8, MAD2L1BP, NSUN5, ZNF551, C16orf46, PIK3CA, MED18, ZNF284, VPS52, GSTCD, LRRC49, ZBTB11, USF1, IPO13,
CSNK1G1, ZNF160, LOC105372295, SMC2, LIN37, AC016738.1, PRKAB1, ZDHHC4, FBXL13, WDR11-DT, ENSG00000267416, SELENOOLP, MIR1302-3, MAPDA, MTX3, ACSF3, EFCAB6-DT, NECAP2, PCLAF, SPIN3, POLR2H, TAF9, ZNF529, FAM32A, MSANTD2-AS1,
BRIX1, LRIF1, SRBD1, MYADM, CLASRP, SCP2, NUDT13, STK16, ZNF671, ENSG00000213888, PPM1G, METTL18, ELP5, SGTA, PSMB4, YES1, TMEM38A, UTP23, ATG12, KRABD2, SNORA57, CBX8, SYVN1, SLC35E1, ENSG00000219392,
PTAR1, CSNK1D, ZNF410, CYP2E1, PDSS1, KDM4D, USP30, ST20, VPS33B-DT, SNORD3J, ZNF23, GTF2H1, RPL15, ENSG00000253320, MTMR14, Telomerase-vert, COQ6, DDX56, SRPRA, SPATA17, RCHY1, TPGS1, OTUB1, ENSG00000283563, ENSG00000267001,
CLOCK, PFDN6, MORC3, GBA2, SLC38A12, ZSCAN5A-AS1, BTK, RAB17, ENSG00000254635, PIH1D2, PMPCA, AC007029.1, ZPBP, AC008686.1, OST4, YIPF1, ENSG00000257052, TRMT11, MED7, BLOC1S4, PEF1, RIPK1, RNU5A-1, FAM91A1, TPRG1L,
WAS, BAK1, RINT1, ING4, FRMD1, MAGEB1, METTL15, DNAJA1, PUS10, TTC4, ITFG2-AS1, AC093152.1, MOSMO, RPL7L1, EIF5B, HIPK1, MRPL24, FERRY3, DHFR2, BANP, MRPL18, PSME3, ENSG00000283352, ZNF580, CHTF8,
POLR3A, LAMTOR5, USP39, CHUK, GABARAPL2, MCAM, CLK3, ENSG00000254860, LRRC8A, FAM156A, EBAG9, NSUN2, LAMTOR5-AS1, TFB1M, CROCCP2, SPATA33, LRRC51, TWNK, TMEM232, WDR37, ARL6IP4, SEC11A, TSEN54, NCBP2, AL359878.1,
SLC71A3P, SFT2D1, ADPRM, TAF2, BROX, SMARCD1, KLHDC3, PGK1, MDC1, ENSG00000227540, C11orf98, FNTA, SRSF5, IDH3A, TAF1A, MAGEA1, HTRA2, RER1, FBXO38, FBXO22, YWHAB, MTOR, ENSG00000264668, ENSG00000259066, PSMC3,
CEP170, PUF60, RNMT, RMP24, MLEC, LINC01144, SERBP1, MKRN1, ATF4, AC097532.2, ARHGEF1, ACTR6, NGRN, RBM22, XPC, RAB5A, NDUFB3, ADPRHL1, ARHGAP11B-DT, ZFC3H1, ENSG00000279637, CARF, AKAP10, UBE2M, PDCD6,
ENSG00000268858, ZNF319, DTD1, ENSG00000227660, TNFAIP1, ITGB1, B3GAT3, RPL13, SNORD95, ENTR1, TRMT1L, TMEM223, CWC15, NIF3L1, ENSG00000275674, NDUFB5, CNIH3, SMU1, MTX1, GOLGA5, ZFP3, ENSG00000229539, GDI2, ZIK1, JPX,
THUMPD3-AS1, CHFR, MIR5091, PIK3CA-DT, ENSG00000260233, SLC39A3, ZNF701, FAM120AOS, DROSHA, ENSG00000258704, G3BP1, DCTN5, KCNMB3, ZBTB6, CSNK2A1, SNRPA, TUT7, DNM2, JRKL, APLP2, PSMB3, ENSG00000145075, ARFIP1, MED14, SUGCT,
C2CD2L, HADHB, DR1, UTP14A, UBA6, RNF213-AS1, ZNF223, PEAK1, AL596094.1, PFKM, MAP3K13, ZNF790, GNAI3, LMAN2, RPS3, ARHGAP1, ENSG00000253720, ENSG00000256073, ZNF143, RPL27A, LINC01547, ZBTB26, ZNF121, PAXBP1-AS1, TFG,
TVP23B, TIGD6, CES2, SUPT5H, ATG16L1, ENSG00000224467, AKT2, NUB1, RAB7A, AC135050.5, SNF8, ENSG00000215154, MBD3L1, RUVBL2, RPL36A-HNRNPH2, EFCAB7, ZKSCAN8, GEMIN7, TTC8, NOC2L, SYT11, UBP1, LSM1, METTL14-DT, VRTN,
SRRT, MYCBP, UBL5, DUS3L, ACOT13, ERVK3-1, TCOF1, ELOA, LINC00667, PHAX, CPB2-AS1, FCF1, SGO2, ELOC, VPS72, ENSG00000272662, C2orf42, CCDC25, ZNF165, EDEM3, TRIM35, NOLC1, HDDC2, ENSG00000262587, WDR36,
CSNK1G3, ENSG00000273674, ZNF225, AC012313.9, LOC124900296, BLOC1S5, PPP4R3B, STX5-DT, RBCK1, JOSD2, TMEM198, PCYT1A, TESPA1, RALGAPB, B3GALT9, INTS3, URB1, GPATCH8, TMEM161B-DT, PHKA2, MRPL13, ATP7A, KRIT1, RN7SL521P, GLB1L,
PUS3, TRAPPC10, ZRANB2-DT, HARS2, OXSR1, PEMT, ENSG00000262633, CCDC22, RPS6, SCN2A, ARPC2, NEDD1, ATXN10, AL138831.1, ENSG00000263020, RRP12, AC087388.1, RAC2, RPL18, DELE1, KIN, HSPBP1, SKIC2, TMEM69, PTGES2,
TRAPPC2, NDUFAF8, ELP6, IDH3B, ZNF808, RABEP2, PARP4, GPR107, ZNF579, LDAH, RAB25, RGS5, ARPC4, GTSF1, MSANTD4, AFTPH, GIN1, NVL, ENSG00000228274, ENSG00000245059, AL031665.2, TUBGCP6, TAF1A-AS1, FBXO28, KIF18B,
RAB2B, PROSER1, SDR39U1, JAGN1, ENSG00000260170, ENDOV, BANF1, HIF1AN, SYS1, SNX19, FIZ1, MIR3928, CSTPP1, MAP3K11, ENSG00000227482, SEC24A, INPP5K, SKA1, ATP6V1A, CYREN, COPS9, ABCF1, RNF31, SNRPE, ORAI3,
TMEM129, GNL2, NOXA1, AC011445.2, RPN1, MAEA, ZNF674-AS1, WDR24, ADGRE3, MCM7, TUSC2, FBXL19, ENPP3, HERPUD2, ALG12, LINC01635, DDX25, AC135012.2, ENSG00000268266, COG4, ATP5F1B, BBS10, ARMC5, MAGEF1, MASTL,
SRD5A1, APH1A, ENSG00000256591, AC010319.3, COPE, WDR25, ZNF142, TOP3B, CBR4, FIRRE, ENSG00000243995, TRIM39, ZBTB49, CCT7, LARS1, MAP2K5-DT, RPS26, ENSG00000248503, EIF4A1, PRPF38A, SNAP47, UBE2G2, ENSG00000258957, MRPL21, ANKRD42-DT,
CDK13, RNU5E-4P, CCNC, ZNF184, ENSG00000235354, ENSG00000274259, USP4, ENSG00000272525, TMEM9B, UBAC1, ACAD11, EIF2B1, SP140L, C8orf33, FUZ, FRG1-DT, SART1, ZBTB45, ANXA4, PRP4K, GPR137, CTNS, SRP19, ENSG00000233509, RNF20,
TRAPPC11, ZNF674, CSTF3-DT, RPL36AL, WDR1, CHMP1A, GPS1, PARG, SCAND1, ENSG00000272677, COPS5, ZNF776, NUDT6, DNAJC16, IRF7, THAP7-AS1, REXO5, TTC14-DT, FARSA, RBIS, SNHG11, EIF3I, IMMT, KLHDC4, DHFR,
EDC3, NOP53, RNVU1-14, YIPF2, AL133467.2, ZNF530, ENTPD1-AS1, ZNF780B, POLQ, ENSG00000228323, ENSG00000230185, DHX57, MARK4, KCTD16, UBE2J2, POLL, TRIM44, PLSCR1, MLH1, WDR83, LSM5, LRRC28, C8orf44, TANK, C19orf48P,
ATXN2-AS, RTEL1-TNFRSF6B, CKS1B, LOC107984948, TM9SF2, TRMT10C, EIF3G, ZNF528, PLOD3, SEC23B, SEC61B, LRRC46, PAAF1, CAAP1, ZNF205, MTERF1, ZNF561, AC015631.1, JMJD8, NFXL1, CHD1, ENSG00000260608, FRS2, NDUFAF7, ZMPSTE24,
ARFGAP1, SELENOF, RUVBL1, BLZF1, SAMTOR, KIF20A, GSKIP, RAB5IF, COMMD1, MARCHF6-DT, NCBP2AS2, AP4E1, BBS4, FBXL5, SMG7, ENSG00000272994, MAGEA12, SCARNA16, ZNF791, TAX1BP1, ANKRD42, TMEM198B, CKMT2-AS1, SPSB3, FBH1,
BRWD3, RNA5SP146, SUPT16H, ZNF460, REXO4, NAT14, RFNG, LARP4B, ENSG00000269533, LOC101929566, ZNF778, TRIP10, AL137802.2, CCDC47, FARSB, SPIN2B, ODAD3, AURKAIP1, EPN1, SF3B1, PSMC5, TBPL1, AAR2, YBX1, EMG1-1,
TFIP11, SNHG19, ENSG00000267059, RRP15, WDR27, KBTBD4, TMEM121, SNRPD1, E2F4, METTL6, COQ10A, ENSG00000269038, MRPL47, MIR762HG, GLUD1P3, TPD52L2, MTBP, TMEM50A, EIF1AD, SLC50A1, SAT1, DCAF7, SCRN3, CASKIN2, PYCR2,
LINC01572, MED15, RNF4, RPL29, FAAP20, DEPDC4, RPSAP31, DPY19L3-DT, ZNF830, ITGB3BP, ENSG00000257800, ACAD10, STMN3, HERC4, UGGT1, ZNF518A, PCM1, GEMIN8, LRRC47, TMEM60, ENSG00000267002, TRIM16, ZKSCAN5, ANKRD40, MTG1,
ENSG00000259164, MPV17, ENSG00000283189, TM2D3, SIRT6, SLC27A5, NME1-NME2, ADPRS, ECSIT, RHOT2, MOGS, SUPT6H, WDR70, AC131235.3, AFF4, ENSG00000268849, VTI1B, THBS3, HSPA5-DT, RNU6-92P, AC020910.5, METTL3, DNAI4, ZC3H13, LPAR2,
EXO1, LOC105372430, FIS1, CRPPA-AS1, BUB3, ACTMAP, BRF2, MGAT1, CD2BP2, UBE2V1, TLN1, SLC24A1, DHRS7B, STAT1, ENSG00000261884, LOC124902453, PSME2, ERCC5, ATOSA, ENSG00000229388, ZNF274, KIF23-AS1, NT5C, VPS13B-DT, NOP16,
ABITRAM, MRPL3, ZNF451, ENSG00000268750, ENSG00000100101, ZNF41, ENSG00000262304, PSMC4, ZNF333, GRB2, CCDC102B, NUDT1, TFAP2A, MAGOH-DT, UBE4A, EIF2S3, POLR3C, CRELD2, ENSG00000268133, LSG1, AGGF1, ENSG00000120341, XNDC1N, ENSG00000182814, ZC3HC1,
MTIF2, DNAJC25, C5orf63, GLYCTK, TMEM138, FKBPL, UGGT2, MAP3K7, EXOC1, SP2, AL049780.2, CCDC28A-AS1, ZNF548, AC026191.1, SNAPC4, ZNF35, ASCC2, MRPS18C, EPM2AIP1, MAGED1, NFKBIL1, CPSF7, DRC9, DGUOK, CA13,
RPS20, HSCB, FBXL17, ZBED11, ETV3, NKAPD1, PGS1, ENSG00000267265, KAT8, KIF22, CLTA, COMMD5, ZSCAN20, H4C3, FYRD1, SFT2D3, ORC1, KTI12, LZIC, EXOC2, CEP41, TSTD2, RPS16, LZTFL1, BLOC1S6,
CFAP20, TRAPPC13, COMMD10, SLC60A2, FRA10AC1, HCFC1, GCFC2, DZANK1, RPS17, MRPL9, AGPAT1, CAPS2, ZNF397, SPATA2, RPL23AP79, MIR4536-1, OFD1, ENSG00000256966, ZHX1, C5orf34, DNAJC25-GNG10, TMEM258, NAA35, CCT2, SHOC2,
AL353708.3, ZNF286A, BCAT2, RPS10, EIF3L, C11orf65, AC090983.1, FAM187A, COX8A, HIGD2B, PSMD9, RASA1, DHPS, GNB2, PIGO, ENSG00000163156, SRRM5, EEF2K, FANCI, ATG101, KLHL18, SETD5, LONP2, INO80B-WBP1, LINC00921,
C19orf38, GPSM3, THADA, HERPUD2-AS1, CAPN3, MYG1, TACO1, AIDA, C5orf22, CLDN7, APEX1, SHLD1, CCT5, NOP58, ENSG00000214347, LEPROTL1, SYNJ2BP-COX16, NCSTN, TRCR1, CHERP, ASF1B, G3BP2, PRR3, PCSK6-AS1, CDK5RAP2,
PHF14, NUP214, RPA2, WDR46, TRAF7, ZNF229, VPS37C, ZNF691, PURB, MAPK7, UBR7, BLOC1S5-TXNDC5, RAD17, GNA15-DT, ACOT7, SPPL3, DCAKD, RABGEF1, MKRN3, TIMM23, TRUB2, CEP95, NECAB3, PSMG3-AS1, CLCN6,
TMEM222, CCDC91, MICOS13, HDAC8, NSUN3, LOC124903031, EFCAB14, VPS26C, ATP5PF, RALB, ITPA, CHRNB1, MTR, LARP4, LYPLA2, PHTF2, AIMP1, ZNF572, PPID, C1orf122, LOC105373352, HARBI1, AL022157.1, PRRG2, TTC9C,
AC090607.5, FAM8A1, STAM, PEX13, PITPNA-AS1, TEX10, EMC1-AS1, ZBTB5, TMA7, NOSIP, TASP1, PARK7, EIF4G3, PYGO2, CPOX, SNRPD3, WDR73, CIP2A, DIAPH3, PPIP5K2, DGKA, GALK2, CDK5RAP1, PTPN23-DT, CCNT1,
CCDC39-AS1, ACTR2, ZNF461, RASSF3, PPP4R3B-DT, RMND1, LRP10, UQCRQ, RPL35, GAPVD1, ZNF311, ENSG00000270673, SLC25A38, AC015795.1, OAZ3, RNF144B, RFX3, IMPA1, TTC13, BMS1P4-AGAP5, PRCC, KDM5A, SLC35B4, LOC730098, PPP1R15B,
POLR2G, RANBP1, RPF2, EXT1, XRCC5, CBLL1-AS1, ENSG00000174840, GOSR1, ENSG00000268870, TPRKB, TEDC1, SPTLC1, VIRMA, ZNF251, NORAD, TPX2, AUP1, ERLIN2, LOC100288637, CREB3, KRT10-AS1, ENSG00000279212, ACYP2, ENSG00000253981, TIMM9,
AC005304.1, RNPS1, ENSG00000232065, EXOSC3, TRIB3, MYBBP1A, HYAL4, ENSG00000250299, ENSG00000200084, UQCC6, CHID1, BCL2L13, DMAP1, MSANTD2, PIGW, MIR145, ZNF668, ENSG00000260806, C8orf76, ENSG00000267120, CUL4A, WRAP53, C15orf40, UTP11, ZNF778-DT,
NIFK, LINC01128, USP16, HARS1, ENSG00000260565, KARS1, HMGXB3, NDUFA12, AL392172.1, ANKRD54, ZBED5-AS1, TMED10, SPCS1, FKBP1A, MED20, SELENOH, SCYL3, FAM114A2, HGS, AC004908.2, ENSG00000196741, GABRB3, MCL1, ZSCAN32, HOOK2,
MRPL16, MEA1, C10orf88, RIMOC1, MARF1, KLHDC2, AC231533.1, ZNF133, NELFB, GATB, PRCP, DNAH7, ZNHIT1, MIR6790, ENSG00000176700, ZNF616, RSPH3, DDX1, PIPOX, OVCA2, CPSF1, COX10-DT, ENSG00000176933, ENSG00000256594, CDC16,
ENSG00000267340, ENSG00000267140, SRP14, ZDHHC7, RPS14, SF3A2, PGAP4, PATZ1, ANKRD13D, NUDT19P5, AC092944.1, ENSG00000279257, ENSG00000270604, DDX18, ENSG00000223745, DDX49, ATP6V1G2-DDX39B, AC074032.1, HACL1, MRPL20, VMP1, PCTP, ECHDC1, PFDN5, ZPR1,
ATE1, MCRS1, TATDN3, TMF1, ATP6V1E1, NTAN1, NUDT21, SDHAF3, ANKEF1, TRDMT1, OSGEP, CENPH, COPA, CDC45, TSSK6, TUBGCP4, GAR1, GGPS1, LINC03009, GNL3L, ORMDL1, TDP2, CREM, ING1, TTC39A,
CAPRIN1, ATP6V1D, KNOP1, TPM3, SERP1, TIMM29, RO60, PRSS30P, HSP90B1, TMEM102, DNAJC24, PRPF6, STX4, ARB2A, POM121C, ENSG00000281010, TUT1, CBLL1, NKAPP1, ZNF485, LINC01012, C6orf52, TSN, GTPBP2, CIZ1,
STOML2, RPL31, TTC14, ENSG00000228265, CARD8-AS1, HAT1, PDE4DIPP6, UQCC4, MIR638, MRPL42P6, TMEM186, MARCHF6, TNFSF9, COL20A1, LINC00523, RACGAP1, RNVU1-19, NIT1, PRPF4, IGHMBP2, SEC31A, RB1, MED23, ACSBG2, SLX9,
ATN1, MRPL33, AKT1S1, ZFPL1, KIAA0319L, PSMD11, ORC2, SAMM50, SLC38A10, TSTD1, SNX1, ENSG00000267370, PLEKHJ1, IL1R1-AS1, PARL, PDPR2P, ACTL8, ATG5, ICE1, PCDHB1-AS1, KIAA0586, THG1L, ZNF222, LINC01234, ENSG00000268107,
UBC, ALG3, SUN2, AP1M1, SUPT7L, LINC01366, LRRC37A5P, BET1L, SYS1-DBNDD2, BOD1L1, ADAM17, PSTK, TSNAX-DT, TPTE2-AS1, ZNF800, KMT5A, PNPLA8, PSENEN, CIRSR, ZNF48, PHRF1, CSTF3, DCDC1, SLC35A2, ZNF557,
ISG20L2, RAE1, ZNF677, SDHAF2, ATP5PD, ENSG00000258325, ANAPC5, CPTP, ZGRF1, PIGF, HAUS4, TMEM175, ZBED8L, KIF23, GPN2, ZKSCAN1, DPY19L4, RNF25, POP5, ZDHHC6, ENSG00000267191, SUMO1, EARS2, MRPL11, AC139530.1,
CAP1P2, WDR11, BTD, COG1, NUP155, RNF168, C1orf74, DDX39B-AS1, TMEM127, PRKRIP1, SDHC, SNRPC, ISY1-RAB43, ENSG00000254427, RNF121, BBLN, MAN2C1, TNPO3, ZFP37, GPBP1L1, ZNF785, ENSG00000158169, GRWD1, GEN1, COX10,
LINC02882, ZNF768, PPP1R16A, CCT6B, ENSG00000273299, MAP4K1, COX4I1, POLR2E, LOC124902769, PEX11A, FADS2, INVS, CDC20-DT, ZNF233, SYF2, ZNF629, TOMM5, UCK1, AC100778.3, TTC17, LUC7L2, COA1, ZNF836, APOM, RAB24,
MTFR1L, TNPO2, MUS81, AL513320.1, KRABD4, KLHL28, ENSG00000262879, CLTC, PNPLA4, COPS4, COA4, TIGD1, UBE3B, MRPL20-AS1, DDX11, COXFA4, FBXL18, TSNAX, GDF15, CCZ1B, CHCHD5, NEDD8, NFE2, COA5, ETAA1,
GLRX5, CDK5, MPHOSPH10, RPS19, ZNF496, FTSJ3, CCDC93, RAB11B-AS1, AC133550.3, LOC101929609, ITK, DNAAF19, TRAPPC4, WASHC3, TMEM242, NECAP1, MAGEH1, ZFP41, NUP160, DAXX, ENSG00000279446, KIAA1958, AZI2, MRPL51, PDCD2,
ZNF524, LINC00612, Z98884.1, NMT1, FLJ38576, NLRP7, PRELID1, EIF5, LIN7C, EHHADH, PCNX3, VPS45, ENSG00000236519, ENSG00000258924, HSPH1, STIL, NOP2, UBE2D3, PPIB, IRGQ, METTL9, G6PD, ZIM2-AS1, PANK2, RPAP1,
NSMCE1, MAK16, C3orf38, VPS25, ZFP91, DDX47, SELENOO, GABPA, ENSG00000224063, U2SURP-AS1, ZNF587B, MIR4638, CPT2, ZNF443, SAR1A, PPIL2, HYOU1, EYA3, AC026391.1, SAR1B, ENSG00000226853, ENSG00000267022, TXNDC12, C1orf52, PRKAG1,
ZNF195, NCLN, SMIM7, ZNF324B, SLC35H1, PCGF2, YAE1, PPP1R9B, ENSG00000256100, UTP4, SNIP1, ELP1, C9orf85, CIDECP1, NDE1, G2E3, DDX27, CFAP298-TCP10L, MIR4273, SUPV3L1, C2orf68, TDG, UFD1, NAA15, LYPD3,
RASSF3-AS1, FAM120B, ENSG00000269026, ENSG00000267179, PNKP, WRAP73, TRIP4, POLR2J, MTA2, RPL26L1, SRD5A3-AS1, DHX16, RNU6ATAC, FAM168A, ALOX12P2, CDK9, NUFIP1, ENSG00000205464, STX16-NPEPL1, ENSG00000246889, PSMC3IP, KIAA0825, C19orf53, ENSG00000259467, POLR2C,
ZNF155, DDIAS, INSIG2, NUDC, LCMT1, RPS2P32, EIPR1, TBCK, MCMBP, ENSG00000260526, SLC25A11, HYPK, AP1AR, TMEM208, TFIP11-DT, TNKS, HPS5, AC016027.1, CD70, SMCR8, ZNF264, ZNF45, SNHG32, ANKHD1-EIF4EBP3, IMPACT,
JMJD4, TOX4, CDCA3, NEDD8-MDP1, CSNK1A1, ZNF511, PTRH2, CHCT1, DCPH1, PNN, ACOT8, RNVU1-2, KANSL1, MAIP1, GAS5, CSAG1, RNF167, GLT8D1, CDKN2AIP, FBXL12, SLC71A2, WDR82, SERPINB5, SLC30A9, AQR,
AGK-DT, ENSG00000278013, TEX22, EXOSC4, RPS5, AC091271.1, TAF1, SNORA14B, MOCS3, TAGAP-AS1, ENSG00000250938, LRRC23, ENSG00000203441, ESR2, UBAC2, H2AC12, ENSG00000251298, RNA5SP174, SEC14L1, SKIC8, ZNF596, MON1B, EIF4EBP2, PRPF38B, PSMB1,
SEC61G, TTLL1, ZNF276, RPRD1B, ZNF407-AS1, WAPL-DT, ADRM1, CTU1, PEX26, ENSG00000282836, MIATNB, UNC50, ZNF221, MTMR4, C22orf46P, ZNF570, ENSG00000279711, PPP1R12B, ARL14EP, ENSG00000230400, PSMD8, H4C8, MCFD2, ACBD5, MCM3,
RBBP4, NXN, DPP3, DHX30, BX284668.6, LPXN, FMC1, YBEY, ZNF224, CYSRT1, CPSF3, FAM234A, ATP13A4, CCDC28A, ZNF316, CUTC, MMUT, SRP14-DT, ZNF594-DT, LINC00869, NUP107, CCDC77, WDR35, FBXO36, ENSG00000264116,
ENY2, PEX16, DDX21, UHMK1, MRPS10, EXOSC5, WDR26, TSNAX-DISC1, TMEM33, STK36, ZNF175, WDR53, CKS2, ESYT1, NABP2, SHARPIN, SCLY, LCMT1-AS1, NOL10, SLC25A20, RPS13, AAK1, DMWD, ZNF490, CINP,
SLC33A1, KCTD10, TMEM70, WDR31, DNAJC14, ENSG00000227492, SZRD1, CCAR2, PAFAH1B2, CHCHD3, RNA5SP528, SP3, TASOR2, STOML1, ENSG00000267261, PPIL3, LOC107984643, GNAS-AS1, TRIM23, GAK, ZBTB34, ALKBH1, RBM45, RPL32, NUDT12
